Disease: progressive myoclonus epilepsy 8
Species: Xenopus tropicalis
Database: Alliance of Genome Resources disease annotations
Description: A progressive myoclonus epilepsy characterized by childhood to adolescent-onset of action myoclonus, generalized tonic-clonic seizures, and slowly progressive, moderate to severe cognitive impairment that has material basis in homozygous or compound heterozygous mutation in CERS1 on chromosome 19p13.11.
Identifier: DOID:0111451
Synonyms: EMP8; EPM8; PME type 8; progressive myoclonic epilepsy 8; progressive myoclonic epilepsy due to CERS1 deficiency; progressive myoclonic epilepsy type 8
Parent terms: is a autosomal recessive disease; is a progressive myoclonus epilepsy
Evidence codes: IEA electronic annotation

Associated genes (1):
- cers1 (ceramide synthase 1): implicated via orthology, IEA based on CERS1 (Hsa)
